CoA-transferase activity
Candida tropicalis MYA-3404, Gene Ontology annotations

Catalysis of the transfer of a coenzyme A (CoA) group from one compound (donor) to another (acceptor).

Identifier: GO:0008410
Parent terms: is a transferase activity, transferring sulphur-containing groups
Aspect: molecular function
Evidence codes: IEA electronic annotation

Genes annotated directly (1):
- CTRG_01733 (uncharacterized protein): enables, IEA
